# ATP transport

Organism: Arabidopsis thaliana
Source: Gene Ontology annotations
Aspect: biological process
Evidence codes: IBA biological aspect of ancestor; IDA direct assay; IEA electronic annotation; IMP mutant phenotype

The directed movement of ATP, adenosine triphosphate, into, out of or within a cell, or between cells, by means of some agent such as a transporter or pore.

Genes annotated directly (10):
- APC1 (Mitochondrial substrate carrier family protein): acts upstream of or within, IMP PMID:22062157; IDA PMID:26140942 | involved in, IDA PMID:26444389
- ADNT1 (adenine nucleotide transporter 1): acts upstream of or within, IDA PMID:18923018 | involved in, IEA
- PNC1 (peroxisomal adenine nucleotide carrier 1): acts upstream of or within, IDA PMID:19073763 | involved in, IBA
- TAAC (thylakoid ATP/ADP carrier): involved in, IEA
- AT5G05310 (TLC ATP/ADP transporter): involved in, IEA
- ATNTT2 (TLC ATP/ADP transporter): involved in, IMP PMID:30352850
- NTT1 (nucleotide transporter 1): involved in, IMP PMID:30352850
- APC2: acts upstream of or within, IMP PMID:22062157; IDA PMID:26140942 | involved in, IDA PMID:26444389
- PNC2 (peroxisomal adenine nucleotide carrier 2): acts upstream of or within, IDA PMID:19073763 | involved in, IBA
- APC3 (Mitochondrial substrate carrier family protein): acts upstream of or within, IMP PMID:22062157; IDA PMID:26140942 | involved in, IDA PMID:26444389

Further genes annotated to more specific terms (5):
AAC3, PM-ANT, AAC2, ER-ANT1, AAC1

Identifier: GO:0015867
Parent terms: is a purine ribonucleotide transport; is a adenine nucleotide transport
Child terms with annotated genes: mitochondrial ATP transmembrane transport (5)
